Transcription factor: NFATC4 (nuclear factor of activated T cells 4)
Species: Homo sapiens
Database: TransmiR v3, ChIP-seq

Level 1: binding at a predicted promoter (4):
hsa-mir-5188, hsa-mir-3143, hsa-mir-12136, hsa-mir-5087

Level 2: binding at a promoter supported by high-throughput data (2):
hsa-mir-1539, hsa-mir-4512
